Set: Diabetic mastopathy
Species: Homo sapiens
Database: Enrichr library Rare Diseases AutoRIF ARCHS4 Predictions
Set type: genes associated with a disease
Resource: https://amp.pharm.mssm.edu/geneshot/

Genes (200):
DDX54 RAB5C GAA DAG1 TRIP10 FURIN CARM1 SPSB1 CLPTM1 NECTIN2 TFE3 ANO6 TMBIM1 MYO1C TJP2 ANAPC2 PLXNB2 ACIN1 NOMO1 MAFK MINK1 CENPB VARS1 SCAF1 CLUH
MYOF SDF4 CAPN1 NELFB NPLOC4 TPD52L2 ABCD1 SZRD1 LMNB2 LAMP1 SLC27A4 ARHGEF11 UPF1 FLNA AKT1S1 SEC16A DNM2 ANXA11 ITGB5 HDGF NFE2L1 SLC39A7 INF2 HNRNPL ABL1
PNPLA6 RAB35 SLC4A2 CAPNS1 ANKRD52 RAD23B GAK AKT1 SEPTIN9 NCOR2 WDR81 ERGIC1 HIRA SUPT6H P4HB SART1 MYO1E PLCB3 OGFR INTS1 B4GALT5 PTPA STRN4 HDLBP SNX33
ADAM15 CNOT12 MAPKAPK2 LRP10 TRIM25 SURF4 DLST ETF1 CCAR2 SLC38A10 LMNA PRRC2A IL13RA1 UBE2Z ERF PACSIN2 AP3D1 SMG5 BSG SRXN1 ABCC1 CYFIP1 GIPC1 KHSRP TKT
PSMD3 RAB1B KLF16 SHC1 MLEC PCNX3 GCN1 PES1 SQSTM1 CERS2 HNRNPUL1 RPS6KA4 SCRIB SEC61A1 SLC1A5 PRPF19 GNB2 GRINA VCP SND1 LRRC59 RRBP1 ICMT TNIP1 APH1A
TRIM28 CDC42BPB CCDC71 STEAP3 GATAD2A PKM ZDHHC5 ADIPOR2 NIBAN2 LONP1 IRAK1 CRTAP TPM4 INPPL1 GANAB SMARCD2 MOGS ESRRA WDR1 MAFG LASP1 CHMP4B ISY1-RAB43 TLN1 U2AF2
KIFC1 PHRF1 KIAA2013 KHNYN NAGLU ATXN2L TNS3 PTBP1 MYH9 CD151 DHX37 CTNNA1 CANT1 CHPF2 ACTN1 MGAT1 NDST1 SENP3 TAOK2 NOP9 PPP6R1 BCL9L NUCB1 PRKCSH CALR
GALNT2 PIEZO1 EIF4G1 FAM120A SBNO2 EIF3B ACTN4 SLC7A1 MGAT4B KDM5C RNPEP PPIF PDIA4 ZC3H7B IGF2R BAG6 CMTR1 INCENP LRP5 FLII MAPKAP1 TMEM63B TRAF7 BLTP2 NACC1
